Organism: Mus musculus
Source: Alliance of Genome Resources disease annotations
Further genes annotated only to more specific terms: 3448
Evidence codes: IEA electronic annotation; TAS traceable author statement

Associated genes (16):
- Apoo (apolipoprotein O): implicated via orthology, IEA based on Mic26-27 (Dme)
- Apool (apolipoprotein O-like): implicated via orthology, IEA based on Mic26-27 (Dme)
- Cdc42 (cell division cycle 42): implicated via orthology, IEA based on Cdc42 (Dme)
- Donson (downstream neighbor of SON): implicated via orthology, IEA based on hd (Dme)
- Nsd1 (nuclear receptor-binding SET-domain protein 1): implicated via orthology, IEA based on NSD (Dme)
- Nsd2 (nuclear receptor binding SET domain protein 2): implicated via orthology, IEA based on NSD (Dme)
- Nsd3 (nuclear receptor binding SET domain protein 3): implicated via orthology, IEA based on NSD (Dme)
- Rps23 (ribosomal protein S23): implicated via orthology, IEA based on RpS23 (Dme)
- Scaf4 (SR-related CTD-associated factor 4): implicated via orthology, IEA based on Isha (Dme)
- Scaf8 (SR-related CTD-associated factor 8): implicated via orthology, IEA based on Isha (Dme)
- Slc10a7 (solute carrier family 10 (sodium/bile acid cotransporter family), member 7): implicated, TAS (Slc10a7<tm1a(EUCOMM)Hmgu>) PMID:30082715
- Srebf2 (sterol regulatory element binding factor 2): implicated via orthology, IEA based on SREBF2 (Hsa)
- Svip (small VCP/p97-interacting protein): implicated via orthology, IEA based on Svip (Dme)
- Zdhhc15 (zinc finger, DHHC domain containing 15): implicated via orthology, IEA based on CG1407 (Dme)
- Zdhhc2 (zinc finger, DHHC domain containing 2): implicated via orthology, IEA based on CG1407 (Dme)
- Zdhhc20 (zinc finger, DHHC domain containing 20): implicated via orthology, IEA based on CG1407 (Dme)

Disease: syndrome
A disease characterized by a group of signs and symptoms that occur together and characterize a particular abnormality.
Identifier: DOID:225
Synonyms: symptom cluster; symptom clusters; syndromes
Parent terms: is a disease
Child terms with annotated genes: restless legs syndrome (9); Stevens-Johnson syndrome (24); xeroderma pigmentosum (12); Asperger syndrome (2); mulibrey nanism (1); Frasier syndrome (1); Usher syndrome (15); Gitelman syndrome (5); Brugada syndrome (9); Sertoli cell-only syndrome (7); yellow nail syndrome (1); Donohue syndrome (1); Carney complex (2); Alstrom syndrome (1); Netherton syndrome (3); Weill-Marchesani syndrome (5); Barth syndrome (4); Liddle syndrome (8); Gamstorp-Wohlfart syndrome (2); visceral heterotaxy (64); Walker-Warburg syndrome (15); orofacial cleft (71); Seckel syndrome (15); Senior-Loken syndrome (8); asphyxiating thoracic dystrophy (22); triple-A syndrome (1); Aicardi-Goutieres syndrome (8); Allan-Herndon-Dudley syndrome (1); oculocutaneous albinism (37); Rh deficiency syndrome (1); arterial tortuosity syndrome (3); Arts syndrome (5); Baller-Gerold syndrome (1); Bart-Pumphrey syndrome (1); Beare-Stevenson cutis gyrata syndrome (1); fetal alcohol syndrome (1); Birk-Barel syndrome (1); Bjornstad syndrome (1); Borjeson-Forssman-Lehmann syndrome (1); Bowen-Conradi syndrome (1); brachydactyly-syndactyly syndrome (1); branchiooculofacial syndrome (1); Brown-Vialetto-Van Laere syndrome (2); electroclinical syndrome (224); infancy electroclinical syndrome (23); ornithine translocase deficiency (2); deafness-dystonia-optic neuronopathy syndrome (4); ARC syndrome (2); Armfield syndrome (1); hydrolethalus syndrome (2); Ogden syndrome (3); proximal symphalangism (2); persistent Mullerian duct syndrome (2); short QT syndrome (5); multiple synostoses syndrome (4); cerebral creatine deficiency syndrome (3); Kahrizi syndrome (1); temtamy preaxial brachydactyly syndrome (1); urofacial syndrome (2); CHARGE syndrome (7)
